Disease: cardiomyopathy
Species: Xenopus laevis
Database: Alliance of Genome Resources disease annotations
Description: A heart disease and a myopathy that is characterized by deterioration of the function of the heart muscle.
Identifier: DOID:0050700
Synonyms: cardiomyopathies; cardiomyopathy with or without skeletal myopathy; Myocardial Disease; Myocardial Diseases; Myocardiopathies; Myocardiopathy
Parent terms: is a heart disease
Child terms with annotated genes: Keshan disease (4); Danon disease (2); intrinsic cardiomyopathy (352); neurodevelopmental disorder with cardiomyopathy, spasticity, and brain abnormalities (2); adult-onset myofibrillar myopathy 2A (2); mitochondrial DNA depletion syndrome 12a (2); Sengers syndrome (2); mitochondrial DNA depletion syndrome 12b (2); autosomal recessive limb-girdle muscular dystrophy type 2D (3); Uruguay faciocardiomusculoskeletal syndrome (2); endocardial fibroelastosis (8); systemic primary carnitine deficiency disease (1); extrinsic cardiomyopathy (23); myocarditis (21); Atrial Dilation and Standstill (4)
Further genes annotated only to more specific terms: 358
Evidence codes: IEA electronic annotation

Associated genes (90):
- acvr2b.L (activin A receptor type 2B L homeolog): implicated via orthology, IEA based on ACVR2B (Hsa)
- acvr2b.S (activin A receptor type 2B S homeolog): implicated via orthology, IEA based on ACVR2B (Hsa)
- adipoq.L (adiponectin, C1Q and collagen domain containing L homeolog): implicated via orthology, IEA based on ADIPOQ (Hsa) | marker via orthology, IEA based on ADIPOQ (Hsa)
- adipoq.S (adiponectin, C1Q and collagen domain containing S homeolog): marker via orthology, IEA based on ADIPOQ (Hsa) | implicated via orthology, IEA based on ADIPOQ (Hsa)
- anxa1.2.L (annexin A1 gene 2 L homeolog): implicated via orthology, IEA based on ANXA1 (Hsa)
- anxa1.2.S (annexin A1 gene 2 S homeolog): implicated via orthology, IEA based on ANXA1 (Hsa)
- anxa1.3.L (annexin A1 gene 3 L homeolog): implicated via orthology, IEA based on ANXA1 (Hsa)
- anxa1.3.S (annexin A1 gene 3 S homeolog): implicated via orthology, IEA based on ANXA1 (Hsa)
- anxa1.L (annexin A1 gene 1 L homeolog): implicated via orthology, IEA based on ANXA1 (Hsa)
- anxa1.S (annexin A1 gene 1 S homeolog): implicated via orthology, IEA based on ANXA1 (Hsa)
- cast.L (calpastatin L homeolog): implicated via orthology, IEA based on CAST (Hsa)
- cast.S (calpastatin S homeolog): implicated via orthology, IEA based on CAST (Hsa)
- ccr2.L (chemokine (C-C motif) receptor 2 L homeolog): marker via orthology, IEA based on CCR2 (Hsa)
- ccr2.S (chemokine (C-C motif) receptor 2 S homeolog): marker via orthology, IEA based on CCR2 (Hsa)
- cxcl8a.L (C-X-C motif chemokine ligand 8a gene 1 L homeolog): implicated via orthology, IEA based on CXCL8 (Hsa)
- cxcl8a.S (C-X-C motif chemokine ligand 8a gene 1 S homeolog): implicated via orthology, IEA based on CXCL8 (Hsa)
- dgat1.L (diacylglycerol O-acyltransferase 1 L homeolog): implicated via orthology, IEA based on DGAT1 (Hsa)
- dtna.L (dystrobrevin alpha L homeolog): implicated via orthology, IEA based on DTNA (Hsa)
- dtna.S (dystrobrevin alpha S homeolog): implicated via orthology, IEA based on DTNA (Hsa)
- ep300.L (E1A binding protein p300 L homeolog): marker via orthology, IEA based on EP300 (Hsa)
- ep300.S (E1A binding protein p300 S homeolog): marker via orthology, IEA based on EP300 (Hsa)
- epas1.L (endothelial PAS domain protein 1 L homeolog): implicated via orthology, IEA based on EPAS1 (Hsa)
- epas1.S (endothelial PAS domain protein 1 S homeolog): implicated via orthology, IEA based on EPAS1 (Hsa)
- fxn.L (frataxin L homeolog): implicated via orthology, IEA based on FXN (Hsa)
- gcg.L (glucagon L homeolog): implicated via orthology, IEA based on GCG (Hsa)
- gcg.S (glucagon S homeolog): implicated via orthology, IEA based on GCG (Hsa)
- gpx3.L (glutathione peroxidase 3 L homeolog): marker via orthology, IEA based on GPX3 (Hsa)
- gpx3.S (glutathione peroxidase 3 S homeolog): marker via orthology, IEA based on GPX3 (Hsa)
- hmox1.L (heme oxygenase 1 L homeolog): implicated via orthology, IEA based on HMOX1 (Hsa)
- hmox1.S (heme oxygenase 1 S homeolog): implicated via orthology, IEA based on HMOX1 (Hsa)
- htt.L (huntingtin L homeolog): implicated via orthology, IEA based on HTT (Hsa)
- htt.S (huntingtin S homeolog): implicated via orthology, IEA based on HTT (Hsa)
- il6r.L (interleukin 6 receptor L homeolog): implicated via orthology, IEA based on IL6R (Hsa)
- il6r.S (interleukin 6 receptor S homeolog): implicated via orthology, IEA based on IL6R (Hsa)
- irf9.L (interferon regulatory factor 9 L homeolog): marker via orthology, IEA based on IRF9 (Hsa)
- irf9.S (interferon regulatory factor 9 S homeolog): marker via orthology, IEA based on IRF9 (Hsa)
- jund.2.L (jun D proto-oncogene, gene 2 L homeolog): marker via orthology, IEA based on JUND (Hsa)
- jund.2.S (jun D proto-oncogene, gene 2 S homeolog): marker via orthology, IEA based on JUND (Hsa)
- jund.L (jun D proto-oncogene L homeolog): marker via orthology, IEA based on JUND (Hsa)
- jund.S (jun D proto-oncogene S homeolog): marker via orthology, IEA based on JUND (Hsa)
- jup.L (junction plakoglobin L homeolog): implicated via orthology, IEA based on JUP (Hsa)
- jup.S (junction plakoglobin S homeolog): implicated via orthology, IEA based on JUP (Hsa)
- map2k6.L (mitogen-activated protein kinase kinase 6 L homeolog): implicated via orthology, IEA based on MAP2K6 (Hsa)
- mbl2.L (mannose binding lectin 2 L homeolog): implicated via orthology, IEA based on MBL2 (Hsa)
- mlycd.S (malonyl-CoA decarboxylase S homeolog): implicated via orthology, IEA based on MLYCD (Hsa)
- mmp1.L (matrix metallopeptidase 1 L homeolog): implicated via orthology, IEA based on MMP1 (Hsa)
- mmp1.S (matrix metallopeptidase 1 S homeolog): implicated via orthology, IEA based on MMP1 (Hsa)
- mmp2.S (matrix metallopeptidase 2 S homeolog): marker via orthology, IEA based on MMP2 (Hsa)
- mmp9.2.L (matrix metallopeptidase 9 gene 2 L homeolog): marker via orthology, IEA based on MMP9 (Hsa)
- mmp9.2.S (matrix metallopeptidase 9 gene 2 S homeolog): marker via orthology, IEA based on MMP9 (Hsa)
- mmp9.S (matrix metallopeptidase 9 gene 1 S homeolog): marker via orthology, IEA based on MMP9 (Hsa)
- myl4.L (myosin light chain 4 L homeolog): implicated via orthology, IEA based on MYL4 (Hsa)
- myl4.S (myosin light chain 4 S homeolog): implicated via orthology, IEA based on MYL4 (Hsa)
- ncam1.L (neural cell adhesion molecule 1 L homeolog): marker via orthology, IEA based on NCAM1 (Hsa)
- ncam1.S (neural cell adhesion molecule 1 S homeolog): marker via orthology, IEA based on NCAM1 (Hsa)
- nono.L (non-POU domain containing, octamer binding L homeolog): implicated via orthology, IEA based on NONO (Hsa)
- nos3.L (nitric oxide synthase 3 L homeolog): implicated via orthology, IEA based on NOS3 (Hsa)
- nrip1.L (nuclear receptor interacting protein 1 L homeolog): implicated via orthology, IEA based on NRIP1 (Hsa)
- nrip1.S (nuclear receptor interacting protein 1 S homeolog): implicated via orthology, IEA based on NRIP1 (Hsa)
- p2ry12.L (purinergic receptor P2Y, G-protein coupled, 12 L homeolog): implicated via orthology, IEA based on P2RY12 (Hsa)
- p2ry12.S (purinergic receptor P2Y, G-protein coupled, 12 S homeolog): implicated via orthology, IEA based on P2RY12 (Hsa)
- phactr1.L (phosphatase and actin regulator 1 L homeolog): marker via orthology, IEA based on PHACTR1 (Hsa)
- phactr1.S (phosphatase and actin regulator 1 S homeolog): marker via orthology, IEA based on PHACTR1 (Hsa)
- pik3cg.L (phosphatidylinositol-4,5-bisphosphate 3-kinase catalytic subunit gamma L homeolog): marker via orthology, IEA based on PIK3CG (Hsa)
- pik3cg.S (phosphatidylinositol-4,5-bisphosphate 3-kinase catalytic subunit gamma S homeolog): marker via orthology, IEA based on PIK3CG (Hsa)
- polg.L (polymerase (DNA) gamma, catalytic subunit L homeolog): implicated via orthology, IEA based on POLG (Hsa)
- pomt1.S (protein-O-mannosyltransferase 1 S homeolog): implicated via orthology, IEA based on POMT1 (Hsa)
- ppp1r13l.L (protein phosphatase 1 regulatory subunit 13 like L homeolog): implicated via orthology, IEA based on PPP1R13L (Hsa)
- ppp1r13l.S (protein phosphatase 1 regulatory subunit 13 like S homeolog): implicated via orthology, IEA based on PPP1R13L (Hsa)
- raf1.L (Raf-1 proto-oncogene, serine/threonine kinase L homeolog): implicated via orthology, IEA based on RAF1 (Hsa)
- raf1.S (Raf-1 proto-oncogene, serine/threonine kinase S homeolog): implicated via orthology, IEA based on RAF1 (Hsa)
- rnls.L (renalase, FAD-dependent amine oxidase L homeolog): implicated via orthology, IEA based on RNLS (Hsa)
- serpina3.L (serpin peptidase inhibitor, clade A (alpha-1 antiproteinase, antitrypsin), member 3 L homeolog): implicated via orthology, IEA based on SERPINA3 (Hsa)
- slc22a5.L (solute carrier family 22 member 5 L homeolog): implicated via orthology, IEA based on SLC22A5 (Hsa)
- slc6a6.L (solute carrier family 6 member 6 L homeolog): implicated via orthology, IEA based on SLC6A6 (Hsa)
- slc6a6.S (solute carrier family 6 member 6 S homeolog): implicated via orthology, IEA based on SLC6A6 (Hsa)
- smad1.L (SMAD family member 1 L homeolog): implicated via orthology, IEA based on SMAD1 (Hsa)
- smad1.S (SMAD family member 1 S homeolog): implicated via orthology, IEA based on SMAD1 (Hsa)
- sod1.L (superoxide dismutase 1 L homeolog): implicated via orthology, IEA based on SOD1 (Hsa)
- sod1.S (superoxide dismutase 1 S homeolog): implicated via orthology, IEA based on SOD1 (Hsa)
- sod2.L (superoxide dismutase 2 L homeolog): implicated via orthology, IEA based on SOD2 (Hsa)
- sod2.S (superoxide dismutase 2 S homeolog): implicated via orthology, IEA based on SOD2 (Hsa)
- srf.L (serum response factor L homeolog): implicated via orthology, IEA based on SRF (Hsa)
- srf.S (serum response factor S homeolog): implicated via orthology, IEA based on SRF (Hsa)
- tab2.L (TGF-beta activated kinase 1 (MAP3K7) binding protein 2 L homeolog): implicated via orthology, IEA based on TAB2 (Hsa)
- tab2.S (TGF-beta activated kinase 1 (MAP3K7) binding protein 2 S homeolog): implicated via orthology, IEA based on TAB2 (Hsa)
- tshr.L (thyroid stimulating hormone receptor L homeolog): implicated via orthology, IEA based on TSHR (Hsa)
- tshr.S (thyroid stimulating hormone receptor S homeolog): implicated via orthology, IEA based on TSHR (Hsa)
- uts2.L (urotensin 2 L homeolog): marker via orthology, IEA based on UTS2 (Hsa)
- uts2.S (urotensin 2 S homeolog): marker via orthology, IEA based on UTS2 (Hsa)
